# G protein-coupled serotonin receptor binding

Organism: Macaca mulatta
Source: Gene Ontology annotations
Aspect: molecular function
Evidence codes: IBA biological aspect of ancestor

Binding to a metabotropic serotonin receptor.

Genes annotated directly (1):
- GNAI1 (G protein subunit alpha i1): enables, IBA

Identifier: GO:0031821
Synonyms: G-protein coupled serotonin receptor binding; metabotropic 5-hydroxytryptamine receptor binding; metabotropic serotonin receptor binding
Parent terms: is a G protein-coupled receptor binding
